adenocarcinoma
Homo sapiens, Harmonizome dataset DISEASES Text-mining Gene-Disease Association Evidence Scores

A type of carcinoma derived from glandular tissue or in which tumor cells form recognizable glandular structures.. A malignant epithelial tumor with a glandular organization. (Experimental Factor Ontology, EFO_0000228)

Set type: disease
Association: gene-disease associations from automated text-mining of biomedical literature
Measurement: association by text-mining

Genes (1417):
TP53, KRAS, NRAS, HRAS, EGFR, KRT7, KRT20, KLK3, ERBB2, CDX2, MUC2, NKX2-1, MUC1, CDH1, MUC5B, MUC6, CDKN2A, ALK, ACP3, CHGA, EML4, KRT5, ENO2, ESR1, NAPSA,
PGR, PCNA, PTGS2, CALB2, MLH1, SYP, PTEN, AMACR, CCND1, AFP, TAS1R3, SMUG1, APOLD1, ZNF135, SMAD4, PIK3CA, MSH2, ATP12A, ATP4A, PTGER4, CD44, FHIT, GAST, AR, TYMS,
CD86, PIP, AKT1, PDPN, MUC4, KRT19, CTNNB1, MET, MKI67, GRP, KRT8, BRCA1, WT1, MMP2, MSLN, SST, ALPG, ALPP, ALPL, SLC2A1, CD34, MMP7, STK11, VEGFA, MSH6,
BCL2, ERBB3, CDKN1A, BAX, GSTP1, CLDN4, TGFB1, MMP9, RASSF1, ERCC1, MDM2, FUT4, BIRC5, KRT14, CEACAM6, ROS1, PAX8, KIF5B, SRC, TERT, MIB1, MTOR, IL2, NCAM1, SCGB1A1,
GSTA1, THBD, TFF1, EPCAM, GSTA4, GSTA3, GSTA2, APC, FSCN1, PLAU, EIF3A, CLDN3, NMU, S100P, BRCA2, CASP3, ESR2, PTHLH, S100A4, IGF1R, FN1, FOLH1, TGFBR2, VEGFC, S100A2,
TIMP2, MYC, PMS2, STAT3, HIF1A, CDKN1B, FSCN3, HBA1, HBA2, GLE1, CDX1, CLDN7, PDYN, ASPH, CDH2, TYMP, REEP5, FSCN2, FGFR1, LYZ, B3GAT1, CLDN1, CD4, CYP1A1, KRT18,
GSTM1, PROM1, GP5, ARID1A, SOX2, CLDN18, MCM7, CEACAM5, CTSD, TMPRSS2, MCM2, PSCA, CTSB, IGF1, SERPINB3, PCSK9, ODC1, ALB, SFN, CEACAM1, ADK, GPC3, GNRH1, GGT2P, TFF3,
TIMP1, CD6, CD68, RB1, RUNX3, TNF, CCK, ERBB4, AGR2, CA9, DNTT, TICAM2, RRM1, TFF2, CD24, PAX2, EZR, FASLG, TIMP3, MIR21, APP, F8, NTS, IGF2, CLPTM1L,
CTNND1, UMPS, CCNB1, CNN1, NOTCH1, CCKBR, RET, BCL2L1, ZHX2, MFGE8, TG, SI, SFTPC, KDR, CDH17, FGFR2, TAP1, SLC7A5, GGT1, CDK4, ABCC3, ASCL1, FGF2, S100A9, AURKA,
TNC, LYPD3, DNMT3B, UPK3A, XAGE1B, JUN, GP6, ACTB, MNX1, CALCA, ABCB1, LGALS3, ACTG1, MUC16, C2orf68, GSTT4, GSTT1, HNF1B, MMP11, EBAG9, HNF4A, POMC, IGFBP3, SSTR3, TAGLN,
CADM1, NOX5, PPY, MYCL, PKP1, MUC17, FOLR1, HYAL2, CSN1S1, XRCC1, TXNL4B, DPYD, MIR203A, HLA-B, LGALS7, LGR5, MMP1, WFDC2, CDH13, PPP2R1A, TSPAN18, CALD1, DSC2, HPGDS, CAV1,
DSC3, VIP, SH3GLB1, WWOX, FBXW7, SFRP1, SPP1, TNFSF10, SHH, IL6, CASP8, SOD2, FOS, SSTR4, PIDD1, BSG, PSG9, MAML2, HGF, PTGS1, NQO1, LTF, ERCC2, EPB41, SFTPB,
TMEM11, CTTN, TOP1, HPSE, SDC1, PLG, MUC3A, H3-3B, H3-3A, FGF1, SALL4, GLI1, ANXA1, FASN, DAPK1, HLA-A, PTGES, KRT4, ITGA3, TNS1, GATA3, CSF2, CXCL14, NACC1, LCK,
CD74, CHFR, AXIN1, CCDC6, VIM, IL1B, DAP, TCEA1, FOXA2, FLT1, DNMT1, IFNA17, XRCC3, H3-7, KLK7, INS, ZEB1, BTC, CCNE1, TF, IFNA21, MAP2K1, LOX, HMGA2, PKP3,
CCKAR, STMN1, AKR1B10, HMX2, GAPDH, PDCD4, CSH1, DUSP6, NDUFC2, GCG, BPIFA1, TOP2A, GNAS, AMHR2, CTNND2, MSH3, ETV1, CRTC1, MUC7, CDK2, MMP14, IFNA1, CDK6, ANKRD11, CHST5,
CSH2, CA7, CXCL8, RSF1, ICAM1, AKT2, EIF2AK3, CHGB, MAGEA4, SERPINB1, EPM2A, TGFB3, GLB1, CD8B, SPRR3, KRT17, REG4, CYP1B1, NAT1, SKP2, WIF1, SSTR1, TJP1, SCN10A, AMER1,
ETV4, PTH, MXI1, LAP3, OGG1, MAGEA3, AACS, CHST4, CD82, SMO, FGF6, GLYR1, NOTCH4, GPRC5A, NME2, DKK3, RAB25, GPX3, MIR25, GATA6, S100A6, MGMT, OCLN, AREG, NYNRIN,
HNRNPA2B1, SMAD2, CLDN15, DCLK1, CD9, CAT, SACS, RAC1, RARB, F3, MIR217, CD79A, SOX9, TGFB2, GPR87, ANXA5, MSMB, HSPA4, PDGFRA, MLANA, PARP1, RAC3, BRD3, MSN, ELAVL1,
PPIG, NES, ING1, ZNF217, STX8, ANXA10, GPR176, PPARG, CLDN2, HMGA1, PSPH, TGFBR1, PTN, KRT34, CTSL, FGF9, MCAM, F2, PDLIM7, INHA, RNASEH2A, DDR2, EZH2, SLC1A5, EDN2,
EIF4EBP1, NSD3, IVL, CDH20, ANXA13, CLDN5, KITLG, MMP3, NOTCH2, KEAP1, FOXP3, SMARCA4, PDGFRB, TERF1, ASCC1, CCSER1, THBS1, TRIM44, ETS1, IFNA2, FTH1, ASCL2, IQGAP1, FTL, NRP1,
MIR192, PROS2P, TMEFF2, NFE2L2, MTA1, AXIN2, SFRP5, RDX, CSTA, SFRP2, SCGB2A2, PIN4, SLC26A3, H2AX, C1QBP, GAL3ST2, RNF141, AMIGO3, PRSS36, MIR145, ANXA8, COX8C, JUP, MIR31, GPX1,
UBE2C, SMAD3, ALDH1A1, CDA, HGFAC, PCSK7, HSD17B1P1, NANOG, XIAP, FOXA1, ING3, FOXM1, GPX4, HIC1, MAP2K4, MUC21, TBX1, RPS6KB2, EPHB1, NOTCH3, DEFA5, PTCH1, CTSE, PCCA, CYP2A6,
NONO, RAB1A, PLA2G1B, MTHFR, SGTA, VEGFD, IGF2R, LPAR1, GPX7, CHCHD7, DCC, IL1A, LEP, SSTR2, CLEC10A, BAG1, TXNL1, ENG, GPX5, PTGES3, MIR223, TYRO3, TSPO, CSN2, PYY,
ADGRE5, POU6F1, DKKL1, ADAM8, HMGB3, CRYZ, DES, NPS, ATP2A3, KLK4, HDAC9, CDH11, PPP1R1B, MIR100, YBX1, PLA2G10, KLF6, ANXA4, CCND3, SPARC, SRY, CEACAM3, GCAT, TPBG, BNIP3,
CLEC3A, ZBTB8A, SFRP4, AVP, SRSF1, ANKRD28, HLA-C, ABCG2, CYP2E1, ATM, HOXA11, KLK15, GATA5, CLEC2B, NOTCH2NLA, EIF4E, PLA2G2A, MCM5, MGAT5, MCRIP2, RELA, CREB1, TFRC, ANXA2, NBL1,
OXA1L, DECR1, IGFBP2, MYBPH, CDC25B, B3GALT1, LAMB2, BMP4, DIABLO, ATOH1, RAB30, BECN1, GKN2, ANXA8L1, CALR, EGR1, PAOX, XPC, CDK1, SEMA4A, CD109, DNAH8, NTSR1, OR6X1, AXL,
DICER1, PKM, RALA, PAK1, EPOR, NLRP9, CXCR2, PYCR2, PYCR3, CXCL12, KRT23, CTHRC1, ING2, XRCC2, RREB1, CDC34, ITGA2, EVX2, REG1A, BIRC3, DSG3, DCD, RRM2, ST14, ZMYND10,
FLT4, PRSS1, NME4, HPR, LTA, NME3, PIGR, PDGFB, TOPAZ1, SSTR5, NR1H4, MVP, PSMC6, KLK14, MAD2L1, PLAG1, CD5, HDAC1, COL18A1, VCL, MAP9, ZKSCAN1, FOLR2, PRLR, MTA3,
CHST3, CASP9, ANO1, CSF1R, SPDEF, HP, ALOX15B, IL10, ABCF2, MMP12, FGD5, MAGEC1, C16orf89, CD276, PTX4, SAXO1, PRL, DNM2, NIM1K, CA2, HSP90B1, UGT1A8, MAL, IGHV3-30, AKR1C3,
TAC1, TIMP4, S100A7, GMNN, TMED4, SCGB2A1, S100A8, GSTM2, IKZF3, HEATR6, SOX4, CA1, NME1-NME2, PRC1, SAMD4B, CASP10, FDFT1, PLCH1, KIT, STARD7, GKN1, RBM5, VCAN, GFAP, RAD51,
JAG1, YES1, CREB3L4, MAEA, RPS6KB1, OPCML, TRBC2, RNF121, ZNF212, PDPK1, AHR, DYRK2, PTGES2, KRT15, LGALS1, SEBOX, USF3, NPPA, TMEM207, SCTR, DHFR, COPS6, DDX54, OLFM4, CARD17P,
WNT1, EPHA2, CTDSPL, ATP2C1, G6PD, COL14A1, SPTA1, KRT13, TJP2, ACTN4, VWF, INHBA, ERCC4, SPINK1, PODN, FGF7, RTN4R, CPEB4, CGB7, SLC35E3, CGB5, ARHGEF1, NOM1, FAT4, CSMD3,
TMPRSS9, STAT5A, NDRG1, UGT1A10, RACK1, RBM38, MIRLET7C, CA5BP1, GPX2, HOXA10, SPAM1, LTBP4, LRRN4, LPAR5, TXN, TNFSF13, CHRNA5, AMIGO1, PRSS58, RNF130, WNT2, WFDC5, HMGN5, IL1RN, PGF,
EPHB2, ETV6, FRZB, TFPI2, EIF5A2, GADD45A, AURKB, NMT2, RAB5IF, PIM3, CGGBP1, CGB3, CGB8, TFG, CYP2A13, NTM, LDHA, MC1R, BUB1B, ALDH1L1, LMX1A, TNFRSF1A, PRKDC, KCNH5, SERPINC1,
SPINT1, UGT1A5, MTAP, CLDN10, TACC1, TLR5, MIR17, SERPINA1, DCXR, CDC20, GATA4, PYGM, LRRC3B, ITGA9, SLC16A4, GJA1, CD27, SLC29A1, PTER, KLK6, A4GNT, PXN, MAPK3, NMT1, HIF3A,
POU5F1, PLK1, MAGEA1, EFR3A, KLF10, GSTT2, LYVE1, MMUT, NFKBIA, GORASP1, NRG2, RPSA, PGK2, SPSB3, MYB, SULT2B1, THY1, FOXF1, LYN, DIXDC1, RNF14, CYP1A2, ADAM19, RBP1, VDR,
LZTS1, CALM3, FGFR4, CALM2, ARMCX1, BYSL, RBM41, AKAP12, CD83, IGF2BP1, GSTT2B, ADAM28, UGT1A7, ROBO1, HPGD, CAPN9, NFIB, NR3C1, WDCP, CALM1, B2M, RPA1, CEACAM8, GINS3, ABHD11,
CADM4, UGT1A1, ADA, ID1, NAGA, SLPI, THBS4, CORO2A, AFAP1, MB, BRD8, MEN1, CDKN2B, FOXP1, SLC45A3, GRPR, CYLD, PLCE1, THBS2, RAD1, VHL, INTS1, GSK3B, XPO7, MCM4,
TLR4, UGT1A3, HDGF, GGN, CDKN3, ADIPOR2, GOT2, TSPAN8, MECOM, MX1, CRP, HOXA1, HK1, CTAG2, EPB41L1, TK1, SERPINE1, KCNG3, S100A1, XPA, ETV5, HHIP, OR2T33, NID1, HYAL1,
EPHA7, TGFA, LRRN1, XRCC6, CISH, COPS8, GHR, BMI1, MAP7, SF3B1, CDCP1, CCND2, MIRLET7A3, PINX1, WNT5A, SERPINB5, CCL25, ID4, AQP3, PYGB, MSI1, HOXD10, CLDN6, NEK8, TMEM45B,
NFIC, TRIM33, MIPEP, FADD, MIF, ILK, CSF1, PYGL, BARHL2, ATF5, SMARCA2, NFIX, ACTR1A, MS4A3, PRSS3, NOP2, SEC11A, GSTO1, KCNMB3, ELF2, ACSL5, DROSHA, PGRMC2, YPEL3, TUB,
B4GALT5, UPP1, LMTK2, ANG, CD151, CLPTM1, PTPRR, TFPI, POLK, ACIN1, EFNB3, ECT2, LAMP3, ARHGEF18, PTPRC, CDC42, RPL7A, GSTM3, CA3, PGRMC1, LARS1, SFTPA1, PRKD3, RECK, UGT1A4,
CGN, CXCL5, LETM2, VPS50, SLC6A7, ADIPOR1, PRDX1, IGFBP5, PTK6, SELP, PGK1, PLK4, E2F4, KIAA1217, RNF32, CAND1, MYOF, REG3A, CHRNA3, CCT5, H4C14, BAD, STEAP1, HBEGF, CCT2,
HSPD1, HPN, LCN2, OR2AG1, TRPC6, SLFN11, PRB2, PRRC2C, H4C13, THSD7B, TRIM46, H4C16, VILL, DNMT3A, PDSS1, MYOD1, SNRPB, RCC1, ANPEP, MUC15, TIAM1, MIR32, CACNA1G, HSP90AA1, TRGC2,
ALDH1A3, ABCC10, DVL3, MMP25, DEPDC1, SCGB1D1, DCK, CAV2, FGF12, CTSS, SCG2, STARD3, HTATIP2, FUT3, LEF1, GSR, CFAP251, MYBL2, MDK, BUB1, MID1, DAB2, C18orf54, IL4, RUNX1,
SELL, RSPO2, TKFC, RAP1A, EYA2, KLK1, PRKD2, NT5E, TTR, ELF3, MAP4K1, UGT1A9, TSG101, SMURF1, CASP7, CLU, ELANE, CHRDL2, PTPRD, ADPRH, CDK10, LMO3, GSN, CBARP, PTPN11,
TRIM62, HDC, BCL2L11, PGAP3, ITGB1, HLTF, FAT2, FXR1, KCNF1, MMP8, EFNA1, BIRC2, GUSB, SPHKAP, PIF1, NDUFS7, NR1I2, BAG3, AMFR, SP3, JAG2, CSE1L, COP1, VGLL4, RPP40,
LOXL2, DOCK5, DGKA, ARHGEF10, ECE1, FAT3, NRG1, GPHRB, GPHRA, DOCK2, HNMT, CD1C, TRIM29, NAA10, CCL2, CCN1, NNAT, TIA1, SLC34A2, PLA2G2F, INF2, IL2RA, SLC22A16, WT1-AS, ENDOU,
CDCA7, MN1, COL4A5, TRAK1, FRRS1L, JCAD, UNC45A, LIMS2, NEU3, SBK1, DACH2, ITGB5, LIMS3, DLC1, TCAP, SPA17, NEU4, XPOT, NAGK, DDIT4, RGCC, CDC42SE2, MCCC1, PEX2, MIRLET7B,
GADD45GIP1, FNTA, EDA2R, CRABP1, SPOCK2, PRKCD, MMP26, COL1A2, ATF3, PGC, NDC80, TAF1L, SPON2, PANX2, SKIL, MYO5A, SLCO4A1, RANBP1, ACVR1C, PRKCI, ASL, PCBP1, HOXB8, DOCK4, HOXB5,
MACC1, MBD2, SMARCA5, RELCH, ST3GAL1, NFIA, DYNC1I2, DHDH, CA6, TRIM27, SYNJ2BP, FNDC3B, ZBTB17, ARID2, CHD4, KLF7, ATP1A2, GYS1, FUT8, SNCG, TRIM47, TLN1, RAB33A, IGF2BP3, PROK1,
GAGE1, FKBP10, ASPA, WNT2B, CBX7, PTPA, EFEMP2, KRT6B, PDCD5, FSHR, CSMD1, HAGH, EIF6, CITED2, TP73, RHAG, YWHAB, GLDN, NOXO1, FETUB, GAGE12I, DIRAS3, WNT8B, TRIM25, NEU2,
CD207, CHST2, PSME3, ARHGDIB, PDLIM5, PSAT1, HTRA3, PCBD1, FBXO8, ENO3, MMP16, PSG8, BRMS1, BRMS1L, SGO1, SATB1, BCAR1, ZSCAN1, DCPS, RER1, ANXA3, BAGE2, RETREG1, BST1, TNXB,
ZIC3, DCTD, PTPRB, LIN7A, ZFHX3, ZP2, WNT11, SLC29A2, PIR, ELP1, HDLBP, PRKCSH, MZF1, TAF8, ITGA1, ERV3-1, PDGFA, CYP4B1, SERPINH1, FAP, EGFL7, DNMT3L, GNRHR, NMB, DIO1,
WWTR1, ABL2, PLA2G2D, PADI4, LIF, SLC25A18, CPN1, FUT7, IL1R1, MOCS2, AP1M2, NOCT, TRIM24, PAF1, AP2M1, PPP3R1, MICB, KRT10, IFIT1, RORA, NADK, TFEB, GLO1, PIK3CG, FST,
GNE, PHYH, RFC2, AGPAT1, FAXDC2, APRT, LXN, THEM4, PARK7, TAFAZZIN, RPS19, NLE1, CCL4L2, CCL4L1, SLC3A2, ITGB4, BBS2, CR2, FES, HGS, MAP2K3, L1CAM, TBCE, TNXA, BCAN,
ST3GAL4, CBL, BCL10, TAF1, IGLV2-14, DLG3, CDIPT, PPP5C, AZGP1, ANXA7, PPCS, EHF, IHH, GADD45G, LPA, PNLIP, PPP2CB
